ANKLE1
Homo sapiens, miEAA, miRTarBase mature

microRNAs (17):
hsa-miR-6848-5p, hsa-miR-4697-5p, hsa-miR-4766-5p, hsa-miR-6756-3p, hsa-miR-362-3p, hsa-miR-1237-5p, hsa-miR-8485, hsa-miR-329-3p, hsa-miR-4756-3p, hsa-miR-4488, hsa-miR-6829-5p, hsa-miR-6846-5p, hsa-miR-3127-3p, hsa-miR-6762-3p, hsa-miR-1237-3p, hsa-miR-5088-3p, hsa-miR-185-3p
